# Arthrogryposis multiplex congenita distal

Organism: Homo sapiens
Source: Enrichr library Rare Diseases AutoRIF ARCHS4 Predictions
Set type: genes associated with a disease
Resource: https://amp.pharm.mssm.edu/geneshot/

Genes (200):
ABRA, AC013461.1, ACO2, ACTA1, ACTN2, ACTN3, ADPRHL1, ADSS1, AGL, ALPK3, AMPD1, ANKRD2, ANKRD23, APOBEC2, ART1, ASB10, ASB2, ASB5, ATP2A1, ATP2A2, BIN1, C10orf71, CA3, CACNA1S, CACNB1,
CACNG1, CALML6, CAND2, CAP2, CASQ1, CASQ2, CAVIN4, CDC42BPB, CFL2, CH17-472G23.4, CKM, CKMT2, CLCN1, CLIC5, CMYA5, COQ8A, CORO6, COX6A2, CRAT, CSRP3, DCAF6, DES, DHRS7C, DUSP13B, DUSP29,
ENO3, FBP2, FBXO40, FHL1, FHL3, FITM1, FXYD1, FYCO1, GPD1L, GYS1, HHATL, HJV, HRC, HSPB2, HSPB2-C11orf52, HSPB6, HSPB7, HSPB8, ITGA7, JPH1, JPH2, KCNJ12, KIF13A, KIF1C, KLHL31,
KLHL38, KLHL40, KLHL41, LAMB2, LDB3, LDHD, LMOD2, LRRC14B, LRRC2, LRRC20, LRRC39, MAP4, MAST2, MB, MFN2, MYADML2, MYBPC1, MYBPC2, MYF6, MYH1, MYH2, MYH7, MYL1, MYL11, MYL3,
MYLK2, MYO18A, MYO18B, MYOM1, MYOM2, MYOM3, MYOT, MYOZ1, MYOZ2, MYOZ3, MYPN, NEB, NFE2L1, NRAP, NT5C1A, OBSCN, OGDH, OPTN, PACSIN3, PDE4DIP, PDLIM3, PDLIM5, PEBP4, PERM1, PFKFB1,
PFKM, PGAM2, PGM1, PHKA1, PLPP7, PPDPFL, PPP1R3A, PPP1R3C, PRKACA, PRKAG3, PROB1, PTP4A3, PYGM, RBM24, RP11-766F14.2, RPL3L, RPL7P3, RTN2, RYR1, S100A1, SCN4A, SEMA6C, SETD7, SGCA, SGCG,
SH3BGR, SHISA4, SLC20A2, SLC25A4, SLN, SMCO1, SMPX, SMTNL1, SMTNL2, SMYD1, SNTA1, SPEG, SRL, SRPK3, STAC3, STBD1, STYXL2, SVIL, SYNM, SYNPO, SYNPO2L, SYPL2, TACC2, TCAP, TCEA3,
TEAD1, TMEM38A, TMEM52, TMOD4, TNNC1, TNNC2, TNNI1, TNNI2, TNNT1, TNNT3, TOM1L2, TPM2, TRDN, TRIM54, TTN, TXLNB, UCP3, UNC45B, USP13, VGLL2, XIRP1, XIRP2, YBX3, YIPF7, ZBTB47
